GO term: gonad development
Species: Xenopus tropicalis
Database: Gene Ontology annotations
Description: The process whose specific outcome is the progression of the gonad over time, from its formation to the mature structure. The gonad is an animal organ that produces gametes; in some species it also produces hormones.
Identifier: GO:0008406
Synonyms: gonadogenesis
Parent terms: is a animal organ development; is a reproductive structure development; part of development of primary sexual characteristics
Child terms with annotated genes: male gonad development (7); female gonad development (5)
Aspect: biological process
Evidence codes: IBA biological aspect of ancestor; IEA electronic annotation

Genes annotated directly (1):
- amh (anti-Mullerian hormone): acts upstream of or within, IEA | involved in, IBA

Further genes annotated to more specific terms (10):
- srd5a1 (steroid-5-alpha-reductase, alpha polypeptide 1 (3-oxo-5 alpha-steroid delta 4-dehydrogenase alpha 1))
- cyp19a1 (cytochrome P450 family 19 subfamily A member 1)
- ar (androgen receptor)
- lhcgr (luteinizing hormone/choriogonadotropin receptor)
- nr0b1 (nuclear receptor subfamily 0 group B member 1)
- lhb (luteinizing hormone subunit beta)
- fshr (follicle stimulating hormone receptor)
- tcf21 (transcription factor 21)
- fshb (follicle stimulating hormone subunit beta)
- srd5a2 (steroid 5 alpha-reductase 2)
